# GOBP_MEIOTIC_METAPHASE_CHROMOSOME_ALIGNMENT

Organism: Mus musculus
Source: MSigDB 2026.2.Mm, GO biological process

meiotic metaphase chromosome alignment

Members (6):
Brca2 Cenpv Knl1 Mlh1 Septin1 Zwint

Exact source: GO:0051311
